early endosome to late endosome transport
Dictyostelium discoideum, Gene Ontology annotations

The directed movement of substances, in membrane-bounded vesicles, from the early sorting endosomes to the late sorting endosomes.

Identifier: GO:0045022
Parent terms: is a vesicle-mediated transport between endosomal compartments
Aspect: biological process
Evidence codes: IBA biological aspect of ancestor; IEA electronic annotation; ISS sequence or structural similarity

Genes annotated directly (3):
- DDB_G0284213 (hypothetical protein): involved in, IBA
- DG1104 (DmX-like protein): involved in, IBA
- wdr91 (WD40 repeat-containing protein): involved in, IEA; ISS; IBA
